Organism: Sus scrofa
Source: Gene Ontology annotations
Aspect: molecular function
Evidence codes: IBA biological aspect of ancestor; IEA electronic annotation

Genes annotated directly (2):
- ENPP3 (ectonucleotide pyrophosphatase/phosphodiesterase 3): enables, IEA
- ENPP1 (ectonucleotide pyrophosphatase/phosphodiesterase 1): enables, IBA; IEA

GO term: cyclic-GMP-AMP hydrolase activity
Catalysis of the reaction: cyclic GMP-AMP + 2 H2O = AMP + GMP.
Identifier: GO:0106177
Parent terms: is a hydrolase activity, acting on acid anhydrides, in phosphorus-containing anhydrides
